Set: RNA methylation (GO:0001510)
Species: Saccharomyces cerevisiae
Database: YeastEnrichr library GO Biological Process 2018
Set type: genes annotated to a Gene Ontology biological process

Genes (35):
TRM732, GCD14, MUM2, TRM5, MTF1, TRM13, TGS1, SLZ1, TRM112, MTO1, TRM12, MSS1, GCD10, IME4, TYW3, NOP2, NCL1, RCM1, TRM1, DIM1, RRP8, TRM10, SWM2, TRM7, TRM8,
SPB1, MRM2, ABP140, NOP1, TRM82, PPM2, TRM11, TRM3, TRM9, TRM44
